Disease: morphine dependence
Species: Xenopus laevis
Database: Alliance of Genome Resources disease annotations
Description: An opiate dependence that involves the continued use of morphine despite despite problems related to use of the substance.
Identifier: DOID:2560
Synonyms: morphine abuse; morphine addiction
Parent terms: is a opiate dependence
Evidence codes: IEA electronic annotation

Associated genes (3):
- comt.2.S (catechol-O-methyltransferase gene 2 S homeolog): implicated via orthology, IEA based on COMT (Hsa)
- comt.L (catechol-O-methyltransferase L homeolog): implicated via orthology, IEA based on COMT (Hsa)
- comt.S (catechol-O-methyltransferase S homeolog): implicated via orthology, IEA based on COMT (Hsa)
